ONO-AE1-259
Homo sapiens, Probes & Drugs

Targets (5):
- PTGER1 (prostaglandin E receptor 1): biochemical pActivity 5.89
- PTGER2 (prostaglandin E receptor 2): agonist; biochemical pActivity 8.75
- PTGER3 (prostaglandin E receptor 3): biochemical pActivity 5.57
- PTGER4 (prostaglandin E receptor 4): biochemical pActivity 5.64
- PTGIR (prostaglandin I2 receptor): biochemical pActivity 5.0
